LEUTX (Homo sapiens): relations recorded in curated interaction databases

LEUTX interacts with AGPAT4 (IntAct/BioGRID) [PMID 32296183]; AIG1 (IntAct/BioGRID) [PMID 32296183]; AQP2 (IntAct/BioGRID) [PMID 32296183]; AQP3 (IntAct/BioGRID) [PMID 32296183]; ASGR1 (IntAct/BioGRID) [PMID 32296183]; C1GALT1 (BioGRID) [PMID 32296183]; C1QL4 (IntAct/BioGRID) [PMID 32296183]; C3orf52 (IntAct/BioGRID) [PMID 32296183]; CDS2 (IntAct/BioGRID) [PMID 32296183]; CMTM3 (IntAct/BioGRID) [PMID 32296183]; CMTM5 (IntAct/BioGRID) [PMID 32296183]; CNIH1 (IntAct/BioGRID) [PMID 32296183]; CNIH3 (IntAct/BioGRID) [PMID 32296183]; CXCL9 (IntAct/BioGRID) [PMID 32296183]; EMP3 (IntAct/BioGRID) [PMID 32296183]; ENTPD3 (IntAct/BioGRID) [PMID 32296183]; FAM24B (IntAct/BioGRID) [PMID 32296183]; FZD7 (IntAct/BioGRID) [PMID 32296183]; GOSR2 (IntAct/BioGRID) [PMID 32296183]; KIR2DL3 (IntAct/BioGRID) [PMID 32296183]; LAT (IntAct/BioGRID) [PMID 32296183]; MRPL57 (IntAct/BioGRID) [PMID 32296183]; MS4A1 (IntAct/BioGRID) [PMID 32296183]; NAPB (IntAct/BioGRID) [PMID 32296183]; NDRG4 (IntAct/BioGRID) [PMID 32296183].
LEUTX interacts with OLFM4 (IntAct/BioGRID) [PMID 32296183]; PLP1 (IntAct/BioGRID) [PMID 32296183]; PNLIPRP1 (IntAct/BioGRID) [PMID 32296183]; PRB1 (BioGRID) [PMID 32296183]; SLC13A3 (IntAct/BioGRID) [PMID 32296183]; SLC30A8 (IntAct/BioGRID) [PMID 32296183]; SLC41A2 (IntAct/BioGRID) [PMID 32296183]; STATH (IntAct/BioGRID) [PMID 32296183]; TF (IntAct/BioGRID) [PMID 32296183]; TMEM128 (IntAct/BioGRID) [PMID 32296183]; TMEM147 (IntAct/BioGRID) [PMID 32296183]; TMEM187 (IntAct/BioGRID) [PMID 32296183]; TMEM254 (IntAct/BioGRID) [PMID 32296183]; TMEM60 (IntAct/BioGRID) [PMID 32296183]; TMEM97 (IntAct/BioGRID) [PMID 32296183]; TSPO (IntAct/BioGRID) [PMID 32296183]; TTPA (IntAct/BioGRID) [PMID 32296183]; UNC93B1 (IntAct/BioGRID) [PMID 32296183]; VAMP4 (IntAct/BioGRID) [PMID 32296183]; ZFPL1 (IntAct/BioGRID) [PMID 32296183]; ZNF646 (IntAct/BioGRID) [PMID 32296183].